Organism: Danio rerio
Source: Gene Ontology annotations
Aspect: biological process
Evidence codes: IBA biological aspect of ancestor

Genes annotated directly (1):
- slc29a2 (solute carrier family 29 member 2): involved in, IBA

GO term: thymine transport
The directed movement of thymine, 5-methyluracil, into, out of or within a cell, or between cells, by means of some agent such as a transporter or pore.
Identifier: GO:0035364
Synonyms: 5-methyluracil transport; thymine transmembrane transport
Parent terms: is a pyrimidine nucleobase transport
